negative regulation of neurotrophin TRK receptor signaling pathway
Gallus gallus, Gene Ontology annotations

Any process that stops, prevents, or reduces the frequency, rate or extent of the neurotrophin TRK receptor signaling pathway.

Identifier: GO:0051387
Synonyms: down regulation of nerve growth factor receptor signaling pathway; down-regulation of nerve growth factor receptor signaling pathway; downregulation of nerve growth factor receptor signaling pathway; negative regulation of nerve growth factor receptor signalling pathway; negative regulation of NGF receptor signaling pathway; negative regulation of NGF receptor signalling pathway
Parent terms: is a negative regulation of signal transduction; is a regulation of neurotrophin TRK receptor signaling pathway; is a negative regulation of cellular response to growth factor stimulus
Regulates: negatively regulates neurotrophin TRK receptor signaling pathway
Aspect: biological process
Evidence codes: IEA electronic annotation

Genes annotated directly (2):
- AGT (angiotensinogen): involved in, IEA
- AGTR2 (angiotensin II receptor type 2): involved in, IEA
